6-phosphofructo-2-kinase/fructose-2,6-biphosphatase complex
Danio rerio, Gene Ontology annotations

A homodimeric, bifunctional enzyme complex which catalyzes the synthesis and degradation of fructose 2,6-bisphosphate, and is required for both glycolysis and gluconeogenesis.

Identifier: GO:0043540
Parent terms: is a transferase complex, transferring phosphorus-containing groups; part of cytosol
Aspect: cellular component
Evidence codes: IBA biological aspect of ancestor

Genes annotated directly (2):
- pfkfb1 (6-phosphofructo-2-kinase/fructose-2,6-biphosphatase 1): part of, IBA
- si:dkey-96f10.1 (si:dkey-96f10.1): part of, IBA
